cystadenofibroma
Homo sapiens, Harmonizome dataset DISEASES Text-mining Gene-Disease Association Evidence Scores

An adenofibroma that is composed_of epithelial ovarian tissue. (Human Disease Ontology, DOID_5482)

Set type: disease
Association: gene-disease associations from automated text-mining of biomedical literature
Measurement: association by text-mining

Genes (14):
- AURKAIP1 (aurora kinase A interacting protein 1)
- CALB2 (calbindin 2)
- ZFY (zinc finger protein Y-linked)
- KRT7 (keratin 7)
- TSPO (translocator protein)
- TG (thyroglobulin)
- SRY (sex determining region Y)
- KRT5 (keratin 5)
- AFP (alpha fetoprotein)
- KRT20 (keratin 20)
- BRCA2 (BRCA2 DNA repair associated)
- NCAM1 (neural cell adhesion molecule 1)
- BRCA1 (BRCA1 DNA repair associated)
- TP53 (tumor protein p53)
